BL5361 (SSH1)
Homo sapiens, Harmonizome dataset NURSA Protein Complexes

Set type: protein complex
Association: protein-protein complex associations by identification of protein in complex recovered using IP-MS
Measurement: protein complex by immuno-precipitation followed by mass spectrometry

Genes (92):
LMNA, SHKBP1, LMO7, ACTG2, HSP90AB1, RADIL, TXN, TOP2A, AFAP1, EEF1A1, VIM, ACTN4, GEMIN4, HNRNPU, NCKAP5L, TUBA1C, SPTAN1, TPM3, HSPA1B, DDX17, MKI67, ACTG1, DCD, LYZ, HSP90AA1,
SORCS3, HSPA5, ASMTL, DSG1, TUBB2A, DDX20, KIF20A, CARMIL1, CALD1, RPL13A, NUMA1, TUBB6, NBR1, UBA52, HSPA6, CNNM3, TUBA3E, JUP, GTF2IRD2B, TPM4, POLDIP3, HNRNPK, RACGAP1, TARDBP, KCTD3,
PARP1, ABCA2, PARG, MYH11, SMARCE1, OTUD4, HSPA2, DDX5, TP53BP1, KIF13A, DDX39A, YWHAG, SSH1, KIF4A, C4B, TUBB4B, PHB1, RANBP17, HSPA8, FHL3, TXLNA, GEMIN5, ADGRD1, CAPZA1, PCBP2,
KATNAL1, ZNHIT6, YWHAQ, GTF2I, CAPZA2, PCBP1, MYH14, MYH9, CAPZB, TUBB, ALX1, HSPA1L, MIDEAS, FLNA, SPTBN1, SH2D3A, HECTD3
